glycine import into mitochondrion
Danio rerio, Gene Ontology annotations

The process in which glycine is transported from the cytosol into the mitochondrial matrix.

Identifier: GO:1904983
Synonyms: transmembrane glycine transport from cytosol to mitochondrion
Parent terms: is a amino acid transmembrane transport; is a glycine transport; is a import into the mitochondrion; is a carboxylic acid transmembrane transport
Aspect: biological process
Evidence codes: IBA biological aspect of ancestor; IEA electronic annotation

Genes annotated directly (2):
- slc25a38a (solute carrier family 25 member 38a): involved in, IEA; IBA
- slc25a38b (solute carrier family 25 member 38b): involved in, IEA; IBA
